Organism: Arabidopsis thaliana
Source: Plant Cistrome DAP-seq (O'Malley et al. 2016)
Assay: DAP-seq on native, methylated leaf genomic DNA
Peaks: 382
Target rule: peak summit from 1,000 bp upstream to 200 bp downstream of the gene start

Genes with a peak near their start (152):
AT5G57830, RVE1, AT2G05600, AT5G19090, AT5G50450, AT1G66880, AT4G38052, RGLG4, AT3G15520, NEK3, AT1G76210, AT3G27400, AT2G36220, AT5G18610, AT4G19420, AT1G13607, CYP81F2, RIPK, NAC058, ZFP6, AT2G04090, AT5G27920, XPO1B, AT4G18395, AT4G38050,
GIS, AT5G12350, CH1, RLP57, AT5G28000, CRF11, AT2G26030, LCR45, EMB3114, AT2G27670, SQP2, RRA1, MYB42, LOG7, AT1G56145, AT3G12345, PME2, AT5G24060, AT3G11380, AT2G42030, AT2G08986, AT5G05070, AT1G32090, emb2170, AT4G10910,
AT5G07400, RBOHA, AT1G54860, AT5G40900, AT5G38760, AT5G28750, AT4G08263, PAF1, XF1, AT5G65650, AT4G17670, KMS1, AT2G36560, DAN1, AT1G34300, AT1G30060, AT1G70581, NSP2, CEP2, AMS, PYL1, AT5G25260, AT4G20840, RAP2.7, AT5G57510,
TPR6, GTE4, AT3G15470, PERK9, AT1G61860, AT2G38640, COV1, AT2G01023, AT3G20460, AT2G04305, DELTA-TIP, AT5G52530, UBP3, RLP28, NAC082, AT4G25400, AT1G20360, AT1G32530, AT3G23190, AT5G40030, TCP10, AT1G43020, CCR2, HDT4, AT1G34020,
TSB2, AT1G72700, AT5G20670, AT1G12170, AT5G05060, ORP2A, AT1G54870, AT5G62900, WOX13, AT2G42660, AT3G14750, AT3G12350, NAC073, MES1, PKp3, AT1G12180, AT5G49370, RBL1, AT3G14760, TOR1, AT5G43550, AT5G26010, AGK2, CRF3, MAPKKK9,
AT5G35950, NAT7, AT3G03100, AT3G23170, NLM1, NAS4, BZO2H1, PAP15, AT5G58390, AT4G33740, AT5G20810, ARI4, AT5G53740, TS1, PMI1, AT4G37510, AT2G29970, AT5G26160, OASC, AT3G26050, AT5G11070, AT1G28240, AT5G40620, GEK1, AT1G21395,
AT2G41445, AT3G24070

Regulon: AT1G04880 binding targets
Family: ARID
Product: HMG (high mobility group) box protein with ARID/BRIGHT DNA-binding domain-containing protein
GEO sample: GSM1925140
